Gastrointestinal Stromal Tumors
Homo sapiens, Enrichr library Rare Diseases GeneRIF ARCHS4 Predictions

Set type: genes associated with a disease
Resource: https://www.ncbi.nlm.nih.gov/gene/about-generif

Genes (200):
ABCC1, ABCD1, ABL1, ACTN1, ACTN4, ADAM9, AKT1, AKT1S1, ANAPC2, ANKRD52, ANO6, ANXA11, APH1A, APLP2, ARHGAP31, ARHGEF11, ARHGEF2, ATP13A3, ATXN7L3, B4GALT5, BCL3, BCL9L, BLTP2, CALR, CANT1,
CAPN2, CAPNS1, CAPZB, CARM1, CCDC71, CDC42BPB, CEBPB, CENPB, CHMP4B, CHPF2, CLCN7, CLIC4, CLPTM1, CNOT12, CRTAP, CTDSP2, CTNNA1, CTSZ, CYFIP1, DLST, DNM2, ECE1, EHBP1L1, EHD1, EHD4,
EIF4G1, ELF4, ENG, ERF, ERGIC1, FAM120A, FLII, FLNA, FOSL2, FURIN, GAA, GAK, GALNT2, GANAB, GATAD2A, GNA12, GNAI2, GNB2, GNS, GPR107, GRINA, GRN, HDAC7, HDLBP, HNRNPUL1,
IGF2R, IL13RA1, INF2, INPPL1, INTS1, ISY1-RAB43, ITGB1, ITGB5, KDM5C, KIRREL1, KLF16, LAMB2, LAMC1, LAMP1, LASP1, LMNA, LRP1, LRP10, LRRC59, MAN2B1, MAPKAPK2, MGAT1, MGAT4B, MINK1, MMP14,
MOGS, MSN, MVP, MYH9, MYO1C, MYO1E, MYO9B, MYOF, NACC1, NCOR2, NDST1, NECTIN2, NFE2L1, NFKB2, NIBAN2, NOP9, NOTCH2, NUCB1, OGFR, P4HB, PACSIN2, PALM2AKAP2, PCNX3, PFKFB3, PHRF1,
PICALM, PIEZO1, PLCB3, PLEKHM2, PLXNB2, PLXND1, PNPLA6, PPARD, PRRC2A, PTBP1, PXDC1, PXN, RAB35, RAB5C, RAD23B, RAPGEF1, REXO1, RRBP1, SBNO2, SCAF1, SDF4, SEC16A, SEC61A1, SELENON, SEPTIN9,
SERPINH1, SH3BP5L, SH3PXD2B, SHC1, SLC12A4, SLC38A10, SLC39A7, SLC4A2, SMG5, SNX33, SNX9, SPHK1, SPSB1, STRN4, SUPT6H, SURF4, SZRD1, TAOK2, TBC1D2B, TFE3, TGFBR2, TICAM1, TIMP2, TLN1, TMBIM1,
TMEM127, TMEM63B, TNFRSF1A, TNIP1, TNS3, TPD52L2, TPM4, TRAF7, TRAPPC10, TRIM25, TRIP10, TRIP12, TSPAN4, TTYH3, U2AF2, UBE2Z, UPF1, VASP, VCL, WDR1, WDR81, ZC3H12A, ZC3H7B, ZDHHC5, ZYX
